Organism: Homo sapiens
Source: Harmonizome dataset HMDB Metabolites of Enzymes
Set type: metabolite
Association: protein-metabolite associations by manual literature curation
Measurement: association by literature curation

Genes (120):
AGK AKAP13 ARAF ARHGAP29 ARHGAP45 ARHGEF2 ARHGEF28 AWAT1 AWAT2 BRAF CDC42BPA CDC42BPB CDC42BPG CDIPT CDS1 CDS2 CEL CHN1 CHN2 CHPT1 CIT DAGLA DAGLB DEF8 DGAT1
DGAT2 DGAT2L6 DGKA DGKB DGKD DGKE DGKG DGKH DGKI DGKK DGKQ DGKZ GAL3ST1 GMIP KSR1 KSR2 LIPC LIPE LIPF LIPG LPL MOGAT1 MOGAT2 MOGAT3 MYO9A
MYO9B PCYT1A PDZD8 PGS1 PITPNM1 PLCB1 PLCB2 PLCB3 PLCB4 PLCD1 PLCD3 PLCD4 PLCE1 PLCG1 PLCG2 PLCH1 PLCH2 PLCZ1 PLEKHM1 PLEKHM1P1 PLEKHM3 PLPP1 PLPP2 PLPP3 PNLIP
PNLIPRP1 PNLIPRP2 PNLIPRP3 PNPLA2 PNPLA3 PNPLA4 PRKCA PRKCB PRKCD PRKCE PRKCG PRKCH PRKCI PRKCQ PRKCZ PRKD1 PRKD2 PRKD3 RACGAP1 RAF1 RAPGEF2 RASGRP1 RASGRP2 RASGRP3 RASGRP4
RASSF1 RASSF5 ROCK1 ROCK2 SGMS1 SGMS2 SNTG1 STAC STAC2 STAC3 TNS2 TRPC3 TRPC6 TRPC7 UNC13A UNC13B UNC13C VAV1 VAV2 VAV3

Gene set: DG(22:1(13Z)/20:3(8Z,11Z,14Z)/0:0)
Link: http://www.hmdb.ca/metabolites/HMDB07633
